Organism: Macaca mulatta
Source: Gene Ontology annotations
Aspect: molecular function
Evidence codes: IBA biological aspect of ancestor; IEA electronic annotation

Genes annotated directly (2):
- BCAT1 (branched chain amino acid transaminase 1): enables, IEA; IBA
- BCAT2 (branched chain amino acid transaminase 2): enables, IEA; IBA

GO term: L-leucine:2-oxoglutarate transaminase activity
Catalysis of the reaction:L-leucine + 2-oxoglutarate = 4-methyl-2-oxopentanoate + L-glutamate.
Identifier: GO:0052654
Synonyms: L-leucine aminotransferase activity; L-leucine-2-oxoglutarate transaminase activity
Parent terms: is a branched-chain-amino-acid:2-oxoglutarate transaminase activity
